Gene list: GOBP_PYRAMIDAL_NEURON_DEVELOPMENT
Species: Mus musculus
Database: MSigDB 2026.2.Mm, GO biological process
Description: pyramidal neuron development
Exact source: GO:0021860

Members (15):
- Foxg1 (forkhead box G1)
- Dcx (doublecortin)
- Disc1 (disrupted in schizophrenia 1)
- Uqcrq (ubiquinol-cytochrome c reductase, complex III subunit VII)
- Zmiz1 (zinc finger, MIZ-type containing 1)
- Adat2 (adenosine deaminase, tRNA-specific 2)
- Slc4a10 (solute carrier family 4, sodium bicarbonate cotransporter-like, member 10)
- Atg7 (autophagy related 7)
- Plxna3 (plexin A3)
- Fgfr2 (fibroblast growth factor receptor 2)
- Adat3 (adenosine deaminase, tRNA-specific 3)
- Atp7a (ATPase, copper transporting, alpha polypeptide)
- Ogdh (oxoglutarate (alpha-ketoglutarate) dehydrogenase (lipoamide))
- Dclk2 (doublecortin-like kinase 2)
- Scyl2 (SCY1-like 2 (S. cerevisiae))
